Organism: Xenopus laevis
Source: Gene Ontology annotations
Aspect: biological process
Evidence codes: IEA electronic annotation

Genes annotated directly: acts upstream of or within, IEA (13):
arrb1.S arrb2.S ddit4.L ddit4.S dusp3.L gsk3a.L gsk3a.S gsk3b.L gsk3b.S hhip.L hhip.S ovol2.L ovol2.S

Further genes annotated to more specific terms (196):
abhd8.L, acod1.L, acod1lb.L, aida.L, aida.S, akt1.S, akt1s1.L, akt1s1.S, amer2.S, apc.L, apc.S, apc2.L, apcdd1.L, apcdd1.S, apcdd1l.S, atad3a.L, atad3a.S, atm.L, axin1.L, axin1.S, axin2.L, axin2.S, axin2l.L, axin2l.S, bambi.L,
bambi.S, bighead.L, c1h12orf43.L, castor1.L, castor2.L, castor2.S, cblb.L, cblb.S, cer1.S, chd8.L, chd8.S, cptp.L, csnk1a1.L, ctnnbip1.L, ctnnbip1.S, cul3.L, cul3.S, dact1.L, dand5.L, dand5.S, ddx3x.S, deptorl.S, dkk1.L, dkk1.S, dkk2.L,
dkk2.S, dkk3.S, dlk2.L, dlk2.S, dusp1.L, dusp1.S, dusp10.L, dusp10.S, dusp22.L, dusp22.S, dusp22a.L, edil3.L, fgf9.S, flcn.S, frzb.L, frzb.S, gpatch3.L, grem1.L, hapstr1.S, hspa5.L, hyou1.L, hyou1.S, insig2.L, ints9.S, irx1.L,
irx1.S, kics2.L, ldlrad4.L, ldlrad4.S, lgr4.S, lmbr1l.L, lzts2.L, lzts2.S, mak.L, mdfic.S, nfkbil1.L, nkd1.L, nkiras1.S, nkiras2.L, nog.L, nog.S, nog2.L, nog2.S, nog4.L, nog4.S, notum.L, notum.S, nphp3.L, nphp4.2.L, nprl2.S,
nprl3.L, nxn.S, otud4.S, phactr4.L, phactr4.S, pid1.L, pid1.S, pmepa1.L, pmepa1.S, pou5f3.2.L, pou5f3.3.L, prmt2.L, ptch2.L, ptch2.S, pten.L, rasa2.L, rasa3.L, rasa3.S, rasa4.L, rasa4.S, rasal1.L, rbpms2.S, rita1.L, rnf152.L, rnf152.S,
rnf43.L, rnf43.S, samhd1.L, sarm1.L, sarm1.S, sdhaf2.L, sdhaf2.S, sesn1.L, sesn2.L, sesn3.L, sesn3.S, sfrp2.S, sfrp5.L, sh3bp4.L, sh3bp4.S, sike1.L, slc35f6.L, slc35f6.S, smurf1.L, sox17a.L, sox17b.S, sox18.S, sox3.S, sox7.L, sox9.S,
spred1.L, spred2.L, spred2.S, spred3.L, spred3.S, spsb3.L, strap.L, sufu.L, sufu.S, sulf1.L, sulf1.S, sulf2.L, sulf2.S, syvn1.L, syvn1.S, taf3.S, tank.L, tank.S, tbc1d7.L, tbk1l.L, tbk1l.S, tcf21.L, tmem127.L, tmem127.S, tmem53.L,
tmem53.S, tnfaip1.L, trabd2b.L, trabd2b.S, triap1.L, triap1.S, tsc2.L, usp10.L, usp10.S, usp8.L, vangl2.L, vangl2.S, wfs1.L, wnt11.S, wnt11b.L, wt1.L, wt1.S, zbtb33.S, zgpat.L, znrf3.L, znrf3.S

GO term: negative regulation of signal transduction
Any process that stops, prevents, or reduces the frequency, rate or extent of signal transduction.
Identifier: GO:0009968
Synonyms: down regulation of signal transduction; down-regulation of signal transduction; downregulation of signal transduction
Parent terms: is a regulation of signal transduction; is a negative regulation of cell communication; is a negative regulation of signaling; is a negative regulation of response to stimulus
Regulates: negatively regulates signal transduction
Child terms with annotated genes: negative regulation of cytokine-mediated signaling pathway (2); negative regulation of Wnt signaling pathway (66); negative regulation of lipopolysaccharide-mediated signaling pathway (2); negative regulation of toll-like receptor signaling pathway (4); negative regulation of fibroblast growth factor receptor signaling pathway (4); negative regulation of Notch signaling pathway (3); negative regulation of smoothened signaling pathway (4); negative regulation of insulin receptor signaling pathway (2); negative regulation of antigen receptor-mediated signaling pathway (5); negative regulation of transmembrane receptor protein serine/threonine kinase signaling pathway (27); extracellular negative regulation of signal transduction (1); negative regulation of ERBB signaling pathway (1); negative regulation of intracellular signal transduction (76); negative regulation of integrin-mediated signaling pathway (2); negative regulation of apoptotic signaling pathway (10)
